HBP1 human tf ARCHS4 coexpression
Homo sapiens, Enrichr library ARCHS4 TFs Coexp

Set type: genes whose expression correlates most with the named gene across public RNA-seq samples
Resource: http://amp.pharm.mssm.edu/archs4

Genes (299):
ABI1, ACSL1, ADD3, ADGRE2, ADGRE3, AGO4, AGTPBP1, AKAP13, ALPK1, ANGPT4, ANKRD10, ANKRD44, AOAH, AP006285.1, AP006285.2, APOL2, APOL6, AQP9, ARHGAP25, ARID5B, ARL6IP5, ARNT, ASAH1, ATOSA, ATXN7,
B2M, BACH1, BEND7, BLZF1, BNIP2, BST1, C3orf38, C6orf62, CA5B, CALCOCO2, CAPZA2, CARD6, CASP2, CASP4, CASP8, CCNDBP1, CCPG1, CD302, CD46, CD53, CDC42SE1, CDKAL1, CDNF, CERT1, CFLAR,
CH17-262O2.1, CHD1, CHD2, CLEC2B, CLEC4E, CLEC7A, CLK1, COG5, CPPED1, CRBN, CREBRF, CRLF3, CTSS, CYB5R4, CYLD, CYTH4, CYTIP, DAZAP2, DCHS2, DCUN1D1, DDIT3, DDX60L, DHX35, DNAJB9, DNAJC3,
DOCK11, DOCK5, DOCK8, DPH6, DPYD, DUSP10, DYNAP, DYNLT3, ELF1, EVI2B, EVI5, EXOC8, FBXL20, FBXL5, FCAR, FCN1, FGL2, FNIP1, FPR2, FRYL, FYB1, GBP2, GGNBP1, GIMAP5, GNAT2,
GPBP1, GPCPD1, GPR155, GVINP1, GYG1, H3-3B, HCRTR1, HDX, HECA, HLA-E, HPSE, HSD17B11, IAH1, IFI16, IFNGR1, IGSF6, IL6R, IRF1, IRF2, ITGB8, ITM2B, JAK1, JAK2, JAK3, JAML,
JMJD1C, KANSL2, KCTD9P4, KDM7A, KLF3, KLHL24, LAMP2, LILRA1, LILRA6, LIPN, LMBR1L, LRRC37A16P, LRRFIP2, LRRK2, LYARP1, LYN, LYST, MAP3K1, MAP3K2, MAT2B, MBNL1, MCTP2, MED23, MEFV, MIER1,
MKRN1, MNDA, MOB1A, MORC3, MR1, MS4A6A, MTPAP, MX2, MXD1, N4BP2L2, NAMPT, NAMPTP1, NBR1, NCF2, NCOA4, NECTIN4, NFIA, NFIL3, NIBAN1, NLRC4, NOD2, NOP56P2, NSUN4, OR7D2, OSER1,
PAFAH2, PAN3, PARP14, PARP8, PARP9, PATL2, PCBP2P1, PCMTD1, PDCD4, PEF1, PELI1, PIGV, PIK3IP1, PIP4K2A, PLBD1, PLIN5, PLXNC1, PNPLA8, PNRC1, PPM1A, PPP1R3B, PTAFR, PTEN, PTPRC, PUM2,
PXT1, RAB11FIP1, RAB3D, RAB5A, RAP1B, RAP2B, RAPGEF2, RASGEF1B, RASSF5, RB1CC1, RBL2, RESF1, RGPD2, RGS2, RIPOR2, RIT1, RLF, RNF13, RNF149, RNF17, RP11-201O14.1, RP11-248J23.7, RP11-437B10.1, RP11-44F14.1, RP11-460G11.2,
RP2, RP4-816N1.8, RRN3P2, SAR1A, SCML4, SDCBP, SELL, SGK1, SGMS1, SGPL1, SH3GLB1, SKAP2, SLC35A5, SLFN12L, SMCHD1, SNAP23, SOS2, SP100, SPATA31G1, SPG11, SPOPL, SSH2, STAM2, STAT2, STK17B,
STK4, STX11, STX7, STXBP3, SUMF1, SUMO1P1, SUSD6, TANK, TBC1D23, TCP11L2, THEMIS2, TLR1, TLR2, TLR4, TLR6, TLR8, TMBIM4, TMC2, TMEM154, TMEM167B, TMEM230, TMEM59, TNFSF10, TRAPPC2, TREM1,
TRIM38, TSC22D2, TTC39C, TUT7, TXNIP, UBA52P5, UBE2B, UBR2, USP15, USP3, USP6NL, VCPIP1, VNN2, VPS13B, WASHC4, WHAMM, WIPI1, XRN1, YPEL2, YPEL5, ZBTB43, ZNF451, ZNF717, ZNF880
